Gene set: PMC7054754 F2
Species: Homo sapiens
Database: Enrichr library PFOCR Pathways 2023
Study: PMC7054754
Set type: genes read from a pathway figure of a published paper
Resource: https://pfocr.wikipathways.org/

Genes (10):
- IGF1R (insulin like growth factor 1 receptor)
- FGF2 (fibroblast growth factor 2)
- MYC (MYC proto-oncogene, bHLH transcription factor)
- LRP5 (LDL receptor related protein 5)
- SMAD2 (SMAD family member 2)
- SMAD3 (SMAD family member 3)
- SMAD4 (SMAD family member 4)
- INS (insulin)
- LRP6 (LDL receptor related protein 6)
- INS2
